# hereditary nonpolyposis colorectal cancer type 5

Organism: Xenopus tropicalis
Source: Alliance of Genome Resources disease annotations
Evidence codes: IEA electronic annotation

A Lynch syndrome that has material basis in heterozygous mutation in the MSH6 gene on chromosome 2p16.

Associated genes (1):
- msh6 (mutS homolog 6): implicated via orthology, IEA based on MSH6 (Hsa), Msh6 (Rno)

Identifier: DOID:0070272
Synonyms: hereditary nonpolyposis colon cancer type 5; HNPCC5; Lynch syndrome 5
Parent terms: is a Lynch syndrome
